Organism: Homo sapiens
Source: ChEA3 tissue library, circulatory
Content: genes co-expressed with the factor in samples of this tissue

Co-expressed genes (300):
PARP1, LMNB1, CEP55, PLK4, ILF3, MCM4, NAP1L4, HNRNPD, RRM2, HNRNPM, PNMA1, CCNA2, TYMS, ERLIN1, ARHGAP11A, DNMT1, RMI2, KHDRBS1, DHFR, CBX1, CHAF1A, TPM3, PTGES3, TARDBP, MKI67,
SHCBP1, KIF11, CALM3, BUB1B, LMNB2, HNRNPUL1, MCM6, NCAPD3, HDAC2, RAD51, DTL, CLSPN, YWHAE, DLGAP5, HNRNPA1, NCAPG, SERBP1, CDC25A, TACC3, HMMR, PPM1G, CKAP2, NUP62, GLYR1, ANLN,
SKA3, DIAPH1, INCENP, PRR11, MDC1, KHSRP, FOXM1, ELAVL1, NUF2, HMGB1, NEFH, ZNF367, FANCI, CENPO, ADSS2, PCBP1, HSP90AA1, YWHAQ, PBK, SEPHS1, RPIA, ARL6IP6, TMEM109, PRC1, RP11-424C20.2,
CDCA2, PSMC1P1, GOLM1, MCM10, TAF15, NSD2, RP11-435F17.3, TCF19, GTSE1, RALB, CASC3, SMC4, RHOA, PAICS, FKBP1A, ARHGAP19, SGO1, ARF1, NLN, ERCC6L, ASF1B, MAD2L1, MRFAP1, TOP1, KPNB1,
RALA, RRM1, KIFC1, PARP2, DARS2, AP2B1, CDK2, TUBGCP3, HNRNPUL2, UHRF1, CLEC12B, UBR7, CKAP2L, CENPQ, GTF3C2, DNMT3B, ZNF887P, LBR, LARP1, PHF19, EFHD2, PPP1CC, HNRNPAB, SMC2, SMC1A,
NDC1, ARF3, KIF18B, SPIN4, ANP32B, TTLL4, PARPBP, COPS6, TOP2A, KIF14, VANGL1, DDIAS, HNRNPH3, SRRT, RUMY3, AC243687.1, IPO9, CSK, CIT, ACTB, HSPD1, BUB1, HCFC1, NECTIN1, B4GALT6,
YWHAZ, HMGN2, TMPO, RAC1, TICRR, CIP2A, NAGA, ANP32A, RHNO1, JPT2, PGM2, RPA1, TIMELESS, RUMY1, ACTR2, SMARCC1, HNRNPA3, UNG, RFC3, GINS1, POLA2, FEN1, DEPDC1B, DIAPH3, SGO2,
ECE1, CENPA, RAB35, ATG4A, MCM3, CENPI, CS, SUPT16H, PSMD11, RBM17, PROSER1, CAPN2, SF3A1, KIF20A, IGF2BP2, HMGA1, DCLRE1B, NDUFV2P1, HMGB2, TUBB, VRK1, KIF15, SAAL1, NCOA5, HHIP,
NRGN, DNAAF5, NEIL3, CBX3, HNRNPK, EIF4A1P2, GXYLT1, ISL1, CDK1, DAZAP1, VPS52, DPY19L1, ZWILCH, TTK, RP11-109L13.1, GNB1, CAMKK2, MON1B, DEPDC1, CENPE, IFRD2, RPS10-NUDT3, NCAPD2, DCAF7, MELK,
VCP, PDIA6, TSPAN14, MATN3, HIRIP3, DENR, SEC14L1P1, CTCF, HSP90AB1, CSE1L, STMN1, MED24, KIF23, YWHAH, TEX261, CHTF18, HNRNPA2B1, SH2B3, PABIR2, NFYA, DUT, HASPIN, CCAR2, NDE1, KHK,
GIMAP4, GOT2, RBBP7, NUSAP1, STIL, DONSON, PPP2R2A, SMARCA4, TOMM40L, EXO1, PDIA3, LRP8, PIGW, NIPA2, GTF2H4, TTLL12, CCDC15, SUMO3, REEP4, RP11-381E24.1, XPO7, TPMTP1, ZWINT, MTHFD1, RNF10,
VOPP1, SCCPDH, CDC6, TSLIG3B, PPIA, HNRNPA3P12, GALNT1, YWHAG, DBN1, CHRNA5, FIGNL1, MCMBP, APP, PSMB2, GALNT7, CHTF8, BLM, HPDL, SMARCD1, EIF3J, SAPCD2, RPL7L1, POGLUT3, KNL1, GRB2

Transcription factor: TFDP1 (transcription factor Dp-1)
